Organism: Homo sapiens
Source: Enrichr library Virus-Host PPI P-HIPSTer 2020
Set type: human proteins that interact, or are predicted to interact, with a virus or viral protein
Resource: http://phipster.org/

Genes (21):
CDK2, CSNK2A1, DUT, EP300, ERVK-9, FN1, GRB2, SFN, SRC, STAT1, STAT3, TP53, TRIB3, VCAM1, VHL, YWHAB, YWHAE, YWHAG, YWHAH, YWHAQ, YWHAZ

Gene list: Ectromelia virus ERPV dUTPase
